carbohydrate homeostasis
Homo sapiens, Harmonizome dataset GO Biological Process Annotations 2015

A homeostatic process involved in the maintenance of an internal steady state of a carbohydrate within an organism or cell. (Gene Ontology, GO_0033500)

Link: http://amigo.geneontology.org/amigo/term/GO:0033500
Set type: biological process

Genes (143):
AACS, ACSM2A, ADGRF5, ADIPOQ, ADRA1B, ADRA2A, AKT1, ANKRD26, APOC3, ASPSCR1, BAD, BHLHA15, C5, CACNA1C, CARTPT, CAV3, CEBPA, CMA1, CNR1, CPB2, CRTC2, CRY1, CRY2, CYB5R4, CYBA,
CYP11B1, CYP7A1, DBH, DHPS, ERN1, ERO1B, FFAR1, FFAR2, FGFR4, FOXA1, FOXA3, FOXO1, FOXO3, G6PC1, G6PC2, GAS6, GATA4, GCGR, GCK, GCKR, GJB6, GK, GPER1, GPR21, GPRC5B,
GRIK5, HIF1A, HK1, HK2, HK3, HKDC1, HNF1A, HNF4A, ICAM1, IGFBP5, IL6, INPP5K, INS, INSR, IRS1, IRS2, KCNJ11, LEP, LGALS1, MBD5, MCU, MET, MLXIPL, MTNR1B, NCOA5,
NEUROD1, NGFR, NMB, NOX4, NPTX1, OAS1, PAX2, PAX6, PCK1, PCK2, PDE3B, PDK2, PDK3, PDK4, PDX1, PFKM, PIK3R1, PIK3R2, PLSCR3, POMC, PPARG, PPARGC1A, PPP1R3G, PPP3CA, PRCP,
PRKAA1, PRKAA2, PRKACA, PTCH1, PTPN11, PTPN2, PYGL, RACK1, RBP4, RFX6, RMI1, RPH3AL, RPS6, SERPINF1, SESN3, SIDT2, SIN3A, SIRT1, SLC16A1, SLC18A2, SLC29A1, SLC2A4, SLC30A8, SLC8B1, SOX4,
SPOP, SRF, SSTR5, STAR, STAT3, STK11, STXBP5L, TCF7L2, TFAP2B, TH, TJP1, UCP2, USF1, VCAM1, VGF, WFS1, XBP1, ZNF236
